microRNA set: cellular response to leukemia inhibitory factor (GO:1990830)
Species: Mus musculus
Database: miEAA, GO Annotations indirect mature

microRNAs (244):
mmu-miR-101a-3p, mmu-miR-876-3p, mmu-miR-5113, mmu-let-7b-5p, mmu-miR-182-5p, mmu-miR-497a-5p, mmu-miR-3089-5p, mmu-miR-124-3p, mmu-miR-186-5p, mmu-miR-669k-3p, mmu-miR-335-3p, mmu-miR-344g-5p, mmu-miR-129-1-3p, mmu-miR-150-5p, mmu-miR-669h-3p, mmu-miR-466h-5p, mmu-miR-468-3p, mmu-miR-3082-3p, mmu-miR-200c-3p, mmu-miR-466c-3p, mmu-miR-207, mmu-miR-7b-5p, mmu-miR-1907, mmu-miR-466d-3p, mmu-miR-199a-5p,
mmu-miR-466j, mmu-miR-759, mmu-miR-27a-5p, mmu-miR-124-5p, mmu-miR-136-5p, mmu-miR-666-3p, mmu-miR-1264-3p, mmu-miR-539-3p, mmu-miR-3060-3p, mmu-miR-26a-5p, mmu-miR-1971, mmu-miR-546, mmu-miR-302d-3p, mmu-miR-210-3p, mmu-miR-466a-3p, mmu-miR-466p-3p, mmu-miR-466l-3p, mmu-miR-295-5p, mmu-miR-483-5p, mmu-miR-181d-5p, mmu-miR-743b-3p, mmu-miR-205-5p, mmu-miR-1b-5p, mmu-miR-361-5p, mmu-miR-16-5p,
mmu-miR-7a-5p, mmu-miR-694, mmu-miR-339-5p, mmu-miR-3079-3p, mmu-miR-466q, mmu-miR-882, mmu-miR-5135, mmu-miR-188-5p, mmu-miR-3064-5p, mmu-miR-692, mmu-miR-466i-5p, mmu-miR-320-3p, mmu-miR-3102-3p, mmu-miR-5101, mmu-miR-683, mmu-miR-706, mmu-miR-184-3p, mmu-miR-466k, mmu-miR-17-5p, mmu-miR-195a-5p, mmu-miR-190a-5p, mmu-miR-466m-5p, mmu-miR-669c-3p, mmu-miR-10b-5p, mmu-miR-541-5p,
mmu-miR-155-5p, mmu-miR-297b-3p, mmu-miR-466m-3p, mmu-miR-340-5p, mmu-miR-200b-3p, mmu-miR-211-5p, mmu-miR-669m-3p, mmu-miR-1969, mmu-miR-139-5p, mmu-miR-1964-5p, mmu-miR-206-3p, mmu-miR-145a-5p, mmu-miR-698-3p, mmu-miR-3087-3p, mmu-miR-742-3p, mmu-miR-5125, mmu-miR-344g-3p, mmu-miR-409-3p, mmu-miR-1933-3p, mmu-miR-1894-3p, mmu-miR-467f, mmu-miR-1a-3p, mmu-miR-302b-3p, mmu-miR-466b-3p, mmu-miR-467g,
mmu-miR-484, mmu-miR-31-5p, mmu-miR-3080-3p, mmu-miR-3110-5p, mmu-miR-101b-3p, mmu-miR-291a-3p, mmu-miR-27a-3p, mmu-miR-217-5p, mmu-miR-5046, mmu-miR-181c-5p, mmu-miR-324-3p, mmu-miR-138-5p, mmu-miR-122-5p, mmu-miR-664-3p, mmu-miR-3058-5p, mmu-miR-5127, mmu-miR-144-3p, mmu-miR-10a-3p, mmu-miR-99a-5p, mmu-miR-146b-5p, mmu-miR-322-5p, mmu-miR-3473b, mmu-miR-295-3p, mmu-miR-20b-5p, mmu-miR-140-5p,
mmu-miR-323-3p, mmu-miR-466n-3p, mmu-miR-93-5p, mmu-miR-3082-5p, mmu-miR-3473c, mmu-miR-129-2-3p, mmu-miR-7042-5p, mmu-miR-181b-5p, mmu-miR-20a-5p, mmu-miR-3090-3p, mmu-miR-223-3p, mmu-miR-380-3p, mmu-miR-146a-5p, mmu-miR-23a-3p, mmu-miR-804, mmu-miR-362-5p, mmu-miR-466d-5p, mmu-miR-15b-5p, mmu-miR-15a-5p, mmu-miR-19b-3p, mmu-miR-343, mmu-miR-3966, mmu-miR-1912-3p, mmu-miR-1188-5p, mmu-miR-30e-5p,
mmu-miR-181a-5p, mmu-miR-466n-5p, mmu-miR-425-5p, mmu-miR-5120, mmu-miR-743a-3p, mmu-miR-134-5p, mmu-miR-490-5p, mmu-miR-669f-3p, mmu-miR-193b-3p, mmu-miR-384-3p, mmu-miR-374b-5p, mmu-miR-369-3p, mmu-miR-712-5p, mmu-miR-1941-3p, mmu-miR-466l-5p, mmu-miR-1195, mmu-miR-3969, mmu-miR-3085-3p, mmu-miR-200a-3p, mmu-miR-3092-3p, mmu-miR-669h-5p, mmu-miR-3071-5p, mmu-miR-421-3p, mmu-miR-429-3p, mmu-miR-24-3p,
mmu-miR-668-3p, mmu-miR-1199-5p, mmu-miR-29b-3p, mmu-miR-129-5p, mmu-miR-329-3p, mmu-miR-185-5p, mmu-miR-466f-3p, mmu-miR-381-3p, mmu-miR-741-3p, mmu-miR-297b-5p, mmu-miR-466e-3p, mmu-miR-302a-3p, mmu-miR-466o-3p, mmu-miR-3105-5p, mmu-miR-377-3p, mmu-miR-19a-3p, mmu-miR-547-3p, mmu-miR-1896, mmu-miR-709, mmu-miR-700-3p, mmu-miR-470-5p, mmu-miR-3572-3p, mmu-miR-568, mmu-miR-294-3p, mmu-miR-294-5p,
mmu-miR-106b-5p, mmu-miR-875-3p, mmu-miR-1946a, mmu-miR-539-5p, mmu-miR-23b-3p, mmu-miR-106a-5p, mmu-miR-10a-5p, mmu-miR-3065-5p, mmu-miR-350-3p, mmu-miR-374c-5p, mmu-miR-1981-5p, mmu-miR-204-5p, mmu-miR-193a-3p, mmu-miR-511-5p, mmu-miR-9-5p, mmu-miR-149-5p, mmu-miR-342-3p, mmu-miR-298-5p, mmu-miR-5122, mmu-miR-532-3p, mmu-miR-3471, mmu-miR-574-5p, mmu-miR-3073a-5p, mmu-miR-22-3p, mmu-miR-3101-5p,
mmu-miR-1952, mmu-miR-3470b, mmu-miR-362-3p, mmu-miR-5114, mmu-miR-21a-5p, mmu-miR-3106-5p, mmu-miR-466i-3p, mmu-miR-503-5p, mmu-miR-665-3p, mmu-miR-877-3p, mmu-miR-34a-5p, mmu-miR-3473a, mmu-miR-7229-3p, mmu-miR-141-3p, mmu-miR-672-3p, mmu-miR-669m-5p, mmu-miR-297a-5p, mmu-miR-297c-5p, mmu-miR-758-3p
